Organism: Caenorhabditis elegans
Source: WormEnrichr library Coexpression Predicted GO Biological Process 2018
Set type: genes predicted for the term from their co-expression with genes already linked to it

Genes (122):
aagr-2, abce-1, abcf-3, acl-8, acly-1, acly-2, asp-3, atad-3, bas-1, bckd-1B, bre-3, cars-1, cdc-48.2, cept-2, chc-1, clp-7, cnt-1, cogc-4, col-42, copa-1, copb-1, copb-2, copg-1, coq-8, cox-15,
cpl-1, cpr-6, cpt-2, cra-1, csr-1, cul-3, cyld-1, ddl-3, ears-1, ech-5, eelo-2, elli-1, emb-8, erfa-3, erm-1, F44E7.4, F46B6.6, farl-11, fars-1, fce-1, fkb-6, fln-1, gfat-1, glna-1, gmps-1,
gpd-2, gpd-3, gpi-1, gsy-1, gta-1, haao-1, hip-1, hphd-1, hsp-1, hsp-4, hsp-6, hsp-60, hsp-90, hxk-2, iars-2, ife-3, ipla-1, K02F3.2, K12H4.7, kars-1, kat-1, ldp-1, let-754, lin-41, mars-1,
men-1, nars-1, nsun-2, nuo-5, oatr-1, odr-8, pck-2, pgm-1, pigk-1, pitr-1, pod-2, pph-5, ppw-1, prel-3, pygl-1, R06F6.8, rack-1, rde-12, rhr-1, rme-1, rpl-11.1, rpl-7, rpl-9, rpn-1, rps-3,
rps-4, sec-16A.1, sec-23, skih-2, spl-1, spl-3, sptl-1, sqv-4, srdh-1, sti-1, T04A8.7, tars-1, tat-3, tpi-1, tsg-101, tsn-1, ubc-26, vps-54, wars-1, wrn-1, Y41D4A.4, zyg-8

Set: NAD metabolic process (GO:0019674)
